Organism: Homo sapiens
Source: ChEA3 tissue library, endocrine glands
Content: genes co-expressed with the factor in samples of this tissue

Co-expressed genes (300):
BASP1, SLC39A13, CDA, TGFB1, TIMP2, HM13, CITED4, TMEM214, TICAM1, ATXN2L, PIGT, MGAT4B, AJAP1, XKR8, FAM89B, NBL1, ANO10, DRAP1, BCL9L, NFKB2, INTS5, NLGN2, SH3GL1, SLC35C1, KRTAP2-3,
UBALD2, PPP2R5B, UBTD1, PCDHGC3, VPS37C, PANK4, NSMF, DVL1, TFE3, DHPS, CNP, KLF16, TSR3, ARHGDIA, PMEPA1, SDF4, CDK16, PAK4, DAP, PSG9, PRKCSH, RPUSD1, IER3, HMGA1, MFSD12,
PTPN1, C19orf33, ARFGAP1, CAPNS1, SART1, CCDC85B, FTSJ1, NR1H2, NT5DC2, GAS6, IL17RE, TMED9, OGFR, ZNF628, SZRD1, PIP5K1C, SRPRA, CPTP, LYPD6, B3GALT6, CTDNEP1, TOX2, GSK3A, MYOCD, SHKBP1,
TAX1BP3, EFEMP2, ZNF668, HMG20B, CDCP1, AGRN, TPRG1L, COXFA4L3, PARVA, ZBTB12, PUSL1, PDCD1LG2, CHMP1A, RELB, MAP2K7, TMEM51, CHST14, HRAS, PLEKHN1, CDK18, SCAF1, ABHD17C, CLDN14, TMEM132A, TPRA1,
CAPZB, CD151, TMEM127, CUEDC1, SH3TC2, TSLIG3A, PSMC5, GRHL3, DNAJB5, SLC35B2, ZNF598, UTP3, LSM14B, IFITM1, PPP4R4, PPM1G, NIPAL4, MAP3K11, CDR2L, TGFBR3L, GRPR, ZNF784, HCG4, RAB5A, GPR39,
PFDN6, SCG5, TEAD3, ARAF, FTSJ3, CENPB, PSMD3, NELFB, ZNF575, C12orf56, CDK11B, BCL2A1, ZNF865, TGFBI, RBCK1, HMGA1P1, RPLP2, MARS1, GNAI2, ARTN, PRRC2A, YKT6, LIMA1, MEN1, CTXN1,
PPME1, MARVELD1, ARSJ, UBE2J2, AIP, PIGU, PDLIM4, LPCAT4, ASPHD2, PHF1, INO80B, PITPNM1, TNIP1, SF3A2, GNB1, TBL3, CTSZ, PXN, ARAP3, ARSI, NFKBIL1, MLF2, TMEM54, CACNB3, TMEM184B,
ZNF768, RPLP0, NUCB1, ACTBL2, FBXW5, GYS1, KRT79, TNFRSF12A, PSG3, RPL8, CD274, ENDOG, PRELID1, S100A11, SHB, RPS25, REXO4, DKK3, FAM50A, CAMK2N1, RNPEPL1, AC005336.4, CAPN1, RNF187, UNC5D,
SLCO4A1, SP2, GNB2, LDOC1, DDAH2, U2AF2, CKAP4, DSC3, SLC17A9, SLC38A2, PHF2P2, FLYWCH1, KRT34, FBXO44, SPANXA1, SPANXA2, ANGPTL2, PNPLA6, IGHV1OR15-6, CDH13, LYPD6B, GRINA, SF1, NINJ1, SMPD2,
SLC6A15, PADI1, USF2, IRF7, IZUMO4, CNOT6LP1, PERP, NRSN2, CANT1, SLC35A4, RETREG2, G6PD, KCMF1, TIGD3, ZYX, RHOQ, LITAF, RIC8A, AGAP3, KRT19, RAB11B, ANXA11, ABHD16B, INTS1, TNK1,
CHPF, TCF3, UGT1A10, FOXL1, AGPAT1, HIRIP3, ZNF296, ZNF524, CTB-60B18.22, RAB34, ARMC7, HLA-K, LAYN, MAP4, RPL14, ACTR1A, GIPC1, CUTA, CDIPT, SERPINB7, SPRYD3, ADISSP, MICAL2, TTYH3, PPP6R1,
RAB35, NDRG3, FBRS, IL1A, SPATA31C2, PCGF2, IGFL1, IFRD2, SPOCK1, ANKRD33, ROM1, PPDPF, TOR4A, CD40, RPL6, ZNF384, ZDHHC8, NF1P2, GPR143, PROSER2, TSPO, SH3KBP1, NACAD, TNFRSF1A, ARHGEF18

Transcription factor: RELA (RELA proto-oncogene, NF-kB subunit)
